# positive regulation of supramolecular fiber organization

Organism: Bos taurus
Source: Gene Ontology annotations
Aspect: biological process
Evidence codes: IDA direct assay; IEA electronic annotation

Any process that activates or increases the frequency, rate or extent of supramolecular fiber organization.

Genes annotated directly (2):
- FCHSD2 (FCH and double SH3 domains 2): involved in, IEA
- GPX1 (glutathione peroxidase 1): involved in, IDA (has input SNCA) PMID:23507046

Further genes annotated to more specific terms (86):
- PPM1E (protein phosphatase, Mg2+/Mn2+ dependent 1E)
- PAK1 (p21 (RAC1) activated kinase 1)
- WASF2 (WASP family member 2)
- EDN1 (endothelin 1)
- CDC42EP2 (CDC42 effector protein 2)
- PDXP (pyridoxal phosphatase)
- ACTN2 (actinin alpha 2)
- CRACD (capping protein inhibiting regulator of actin dynamics)
- SWAP70 (switching B cell complex subunit SWAP70)
- CDC42EP4 (CDC42 effector protein 4)
- SLAIN2 (SLAIN motif family member 2)
- AKAP9 (A-kinase anchoring protein 9)
- TOGARAM1 (TOG array regulator of axonemal microtubules 1)
- CFL2 (cofilin 2)
- CCL11 (chemokine (C-C motif) ligand 11)
- CKAP5 (cytoskeleton associated protein 5)
- ITGB1BP1 (integrin subunit beta 1 binding protein 1)
- ANKRD53 (ankyrin repeat domain 53)
- CSF3 (colony stimulating factor 3)
- NCK1 (NCK adaptor protein 1)
- ABL1 (ABL proto-oncogene 1, non-receptor tyrosine kinase)
- BMP10 (bone morphogenetic protein 10)
- CDK5R1 (cyclin dependent kinase 5 regulatory subunit 1)
- PFN2 (profilin 2)
- F2RL1 (F2R like trypsin receptor 1)
- SYNPO (synaptopodin)
- BAIAP2 (BAR/IMD domain containing adaptor protein 2)
- PLEK (pleckstrin)
- WASF3 (WASP family member 3)
- RAC1 (Rac family small GTPase 1)
- GIT1 (GIT ArfGAP 1)
- PROX1 (prospero homeobox 1)
- ARF6 (ADP ribosylation factor 6)
- PRKCE (protein kinase C epsilon)
- KATNB1 (katanin regulatory subunit B1)
- ROCK2 (Rho associated coiled-coil containing protein kinase 2)
- NCKAP1 (NCK associated protein 1)
- CDC42EP1 (CDC42 effector protein 1)
- CYFIP1 (cytoplasmic FMR1 interacting protein 1)
- BAIAP2L1 (BAR/IMD domain containing adaptor protein 2 like 1)
- CDC42EP5 (CDC42 effector protein 5)
- ARHGEF15 (Rho guanine nucleotide exchange factor 15)
- SCIN (scinderin)
- S100A10 (S100 calcium binding protein A10)
- SYNPO2L (synaptopodin 2 like)
- AURKB (aurora kinase B)
- APOA1 (apolipoprotein A1)
- MYOC (myocilin)
- VIL1 (villin 1)
- WHAMM (WASP homolog associated with actin, golgi membranes and microtubules)
- NCKAP1L (NCK associated protein 1 like)
- NF2 (NF2, moesin-ezrin-radixin like (MERLIN) tumor suppressor)
- CCL26 (C-C motif chemokine ligand 26)
- ARHGEF10 (Rho guanine nucleotide exchange factor 10)
- PFN1 (profilin 1)
- WASF1 (WASP family member 1)
- SERPINF2 (serpin family F member 2)
- ALOX15 (arachidonate 15-lipoxygenase)
- FHOD1 (formin homology 2 domain containing 1)
- E1BHJ0
- VASP (vasodilator stimulated phosphoprotein)
- LPAR1 (lysophosphatidic acid receptor 1)
- EVL (Enah/Vasp-like)
- CCDC88A (coiled-coil domain containing 88A)
- HSPA1A (heat shock protein family A (Hsp70) member 1A)
- GSN (gelsolin)
- EPHA1 (EPH receptor A1)
- SFRP1 (secreted frizzled related protein 1)
- LIMK1 (LIM domain kinase 1)
- WNT4 (Wnt family member 4)
- NAV3 (neuron navigator 3)
- SPAST (spastin)
- DRG1 (developmentally regulated GTP binding protein 1)
- DSTN (destrin, actin depolymerizing factor)
- PPM1F (protein phosphatase, Mg2+/Mn2+ dependent 1F)
- PFN3 (profilin 3)
- NRP1 (neuropilin 1)
- ARL2 (ADP ribosylation factor like GTPase 2)
- FER (FER tyrosine kinase)
- LIMA1 (LIM domain and actin binding 1)
- PTK2B (protein tyrosine kinase 2 beta)
- BAIAP2L2 (BAR/IMD domain containing adaptor protein 2 like 2)
- RHOC (ras homolog family member C)
- SORBS3 (sorbin and SH3 domain containing 3)
- PYCARD (PYD and CARD domain containing)
- ARHGEF10L (Rho guanine nucleotide exchange factor 10 like)

Identifier: GO:1902905
Parent terms: is a positive regulation of cellular component organization; is a regulation of supramolecular fiber organization
Regulates: positively regulates supramolecular fiber organization
Child terms with annotated genes: positive regulation of actin filament depolymerization (7); positive regulation of actin filament polymerization (22); positive regulation of microtubule polymerization (12); positive regulation of microtubule depolymerization (3); positive regulation of actin filament bundle assembly (36); positive regulation of actin nucleation (8); positive regulation of sarcomere organization (3)
